Organism: Homo sapiens
Source: ChEA3 tissue library, other lower GI
Content: genes co-expressed with the factor in samples of this tissue

Co-expressed genes (300):
PCDH9, RP11-648L3.1, LRRN3, SOX11, IQCJ, ATRNL1, PRSS35, HNRNPA1P29, AC011155.1, IL1RAPL1, BNC1, ZFHX4, COLEC10, KCNT2, ZNF521, NXPH2, NFU1P2, KCNH7, MEST, FOXP2, FAT3, SNRPGP12, TMEM225, TMEFF2, PDE5A,
PSG7, RPS15AP3, FAT4, ASCL1, CTD-2265D6.2, PLAG1, PCDH18, CTB-164L20.1, SEMA3D, CGB5, PDE1A, CGB8, CGB3, CNTN6, KISS1, H2BC3, RP11-441M10.1, SH3GL3, CDK6, ZEB2, MPDZ, SLC5A7, RP6-60B16.1, OR6M2P, MTRNR2L11,
PGAM1P10, H2AC21, MICOS10P4, PKIA, PEG10, RPL17P19, PHLDB2, NRK, TMEM178B, MEIS2, RARB, RP11-753G20.2, RBMS3, RP11-381E24.4, SORCS3, RP11-491H9.3, DCX, LRRTM3, ZNF804A, CNTNAP2, SGO1P1, LDHAL6DP, ANKRD50, RP13-395E19.4, ST6GALNAC3,
CTD-2290P7.1, RBM17P3, YY1P1, MESTP3, TRIM71, NOL4, RP11-17G11.1, DRP2, FAUP2, MYT1, HADHAP1, AC243790.1, SEMA3A, RTTN, STOX2, ROBO2, SEPTIN14P12, CDON, RP11-311B14.1, ZNF354B, KNTC1, TET1, CCDC88A, MYO1B, CGA,
OR2U2P, RP11-292B8.2, ZIK1, RBM17P2, NDUFB4P2, PBX3, RP11-160H12.3, ELAVL4, RP11-746P2.6, GPC6, VN1R76P, MAP1LC3P, RP11-351O1.3, GFRA1, RPL23AP33, CDK14, CTB-23I7.1, UNC13C, RP11-169K19.1, HDAC1P1, DNAJA1P4, WNK3, ASPM, PEG3, PTPRD,
H2AC4, CDH19, RP11-713H12.2, OR10G6, KLF12, IGF2BP1, TENM4, NRXN1, H4C13, TMOD2, PDE3B, APC, TAGLN3, RP11-21G15.1, PTGER3, AMELX, MAP2, CTB-56J15.1, GAB1, KIF5C, ADGRL3, WDR74, HS3ST5, MTND6P32, CBX5,
CNTNAP3B, ADGRL2, RPS3AP42, H4C6, ARHGAP28, TNMD, N4BP2, LIX1, ANOS1, RP11-777B9.1, CLASP2, RP11-466H18.1, RAD23BP1, ZGRF1, CDH12, RANP2, PHOX2B, ROBO1, USP17L18, GAS2L3, HS6ST2, NECTIN3, CKAP5, CAND1, BNC2,
NUP155, KLHL4, NTNG1, ANK2, GLYATL1P2, RBL1, AC002429.4, RP11-209D20.2, LIFR, ZNF518B, ZNF300P1, PHF3, SLITRK6, PATE3, DLG2, ACVR2B, ARID2, POU2F1, FBN2, RP11-5N19.3, GAS2, RP11-95P9.1, KIF15, BRIP1, RP11-707M1.1,
HINT2P1, ZDBF2, SYDE2, SERPINE4P, PGAP1, NDST3, BMPR1A, KCNQ5, ADGRB3, MEOX2, TUSC3, RIMS3, ASXL3, AC009474.1, CTNNA3, INA, KIAA0408, MSH6, ADGRV1, PYGO1, AC019070.1, TMEM131L, BRCA2, RYR2, GPR63,
SACS, PHACTR2, ALK, ZNF462, RIF1, B3GALT2, KNL1, GPC3, CEP170, EML4, RP11-677N16.1, FAT1, SERBP1P6, LRRC17, HFM1, ZC3H11D, SSBP2, MTND5P15, AC136896.2, PTPRZ1, NPM1, DCC, AC005307.3, FSTL1, SCAND3P1,
ATF7IP, RP11-638L3.4, RP11-673D15.8, KDM5B, SP4, TRIM24, GDF6, SNRPGP1, ZNF551, RO60, ZNF229, CCND2, JAKMIP2, GRIA4, ZNF644, TMPRSS11D, KIF18A, LSM1P1, TMPO, RP11-556O9.3, TPR, ASTN1, SULT1E1, PKHD1, NUDT19P4,
PSKH2, MAPK10, ZBTB37, ARHGAP19, KCNH8, IPO5, RP11-479F13.1, NCAM2, GPRASP2, INPP5F, PBX1, DICER1, FABP7P1, PHACTR2P1, MBOAT2, FAM47A, CHRNA3, PLXDC2, TICRR, SKP2, RP11-119H12.4, CEP97, ALMS1, PHF14, MDGA2

Transcription factor: HMGA2 (high mobility group AT-hook 2)
